Phenotype: increased sporulation frequency
Species: Schizosaccharomyces pombe
Database: PomBase single-locus phenotype annotations
Description: A cell population phenotype in which the frequency of occurrence of ascospore formation is increased.
Identifier: FYPO:0000588
Synonyms: increased frequency of ascospore formation; increased sporulation
Parent terms: is a cell population phenotype; is a abnormal phenotype

Genes whose perturbation gives this phenotype (9):
- cap1 (adenylyl cyclase-associated protein Cap1): cap1delta::ura4+ (partial_amino_acid_deletion, Not assayed or wild type, microscopy) PMID:1550959
- ste11 (DNA-binding transcription factor Ste11): ste11+ (wild_type, Overexpression, cell growth assay) PMID:22212525
- cyr1 (adenylate cyclase): cyr1delta (deletion, cell growth assay) PMID:8557039; cyr1delta (deletion, microscopy) PMID:2172964
- ecl1 (extender of chronological lifespan protein Ecl1): ecl1+ (wild_type, Overexpression, cell growth assay) PMID:22212525
- sla1 (La-motif domain-containing protein): sla1delta (deletion, cell growth assay) PMID:14665462
- stm1 (G-protein-coupled receptor Stm1): stm1+ (wild_type, Overexpression, cell growth assay) PMID:11461899
- ecl2 (protein Ecl2): ecl2+ (wild_type, Overexpression, cell growth assay) PMID:22212525
- ecl3 (protein Ecl3): ecl3+ (wild_type, Overexpression, cell growth assay) PMID:22212525
- pka1 (cAMP-dependent protein kinase catalytic subunit Pka1): pka1delta (deletion, microscopy) PMID:7498728; pka1delta (deletion, cell growth assay) PMID:9560431; pka1-sam7 (amino_acid_mutation, Not assayed or wild type, microscopy) PMID:21879336; 2 more
